# catalytic activity, acting on a protein

Organism: Drosophila melanogaster
Source: Gene Ontology annotations
Aspect: molecular function
Further genes annotated only to more specific terms: 1342
Evidence codes: IEA electronic annotation

Catalytic activity that acts to modify a protein.

Genes annotated directly: enables, IEA (6):
Diap1, Trxr2, Diap2, Usp8, Trxr1, Su(var)2-10

Identifier: GO:0140096
Parent terms: is a catalytic activity
Child terms with annotated genes: peptidyl-prolyl cis-trans isomerase activity (33); protein disulfide isomerase activity (14); protein-glutamine gamma-glutamyltransferase activity (1); ADP-ribosylarginine-[protein] hydrolase activity (2); arginyl-tRNA--protein transferase activity (1); biotin--[biotin carboxyl-carrier protein] ligase activity (1); dihydrolipoyllysine-residue succinyltransferase activity (1); dolichyl-phosphate-mannose-protein mannosyltransferase activity (6); holocytochrome-c synthase activity (1); peptidylamidoglycolate lyase activity (2); polypeptide N-acetylgalactosaminyltransferase activity (12); protein kinase activity (218); protein-lysine 6-oxidase activity (2); phosphoprotein phosphatase activity (87); dihydrolipoyllysine-residue acetyltransferase activity (1); peptide-methionine (S)-S-oxide reductase activity (1); peptidase activity (482); protein methyltransferase activity (68); protein prenyltransferase activity (6); palmitoyl-(protein) hydrolase activity (5); procollagen-lysine 5-dioxygenase activity (1); protein-tyrosine sulfotransferase activity (1); microtubule severing ATPase activity (5); ubiquitin-like modifier activating enzyme activity (9); protein-disulfide reductase activity (26); glutaminyl-peptide cyclotransferase activity (4); deoxyhypusine monooxygenase activity (1); protein-cysteine S-acyltransferase activity (25); protein-phosphatidylethanolamide deconjugating activity (2); ubiquitin-like protein transferase activity (206); protein xylosyltransferase activity (1); peptidyl-proline dioxygenase activity (27); protein lysine deacetylase activity (10); peptide-methionine (R)-S-oxide reductase activity (1); lipoyl(octanoyl) transferase activity (1); procollagen glucosyltransferase activity (1); peptidyl-cysteine S-nitrosylase activity (3); protein deglycase activity (2); protein adenylylhydrolase activity (1); peptide-O-fucosyltransferase activity (2); protein-glucosylgalactosylhydroxylysine glucosidase activity (1); procollagen galactosyltransferase activity (2); protein methylesterase activity (1); microtubule plus end polymerase activity (1); peptidyl-aspartic acid 3-dioxygenase activity (1); protein-glycine ligase activity (3); protein-glutamic acid ligase activity (8); protein-N-terminal glutamine amidohydrolase activity (1); peptidyl-lysine 5-dioxygenase activity (1); protein O-acetylglucosaminyltransferase activity (2); [protein]-3-O-(N-acetyl-D-glucosaminyl)-L-serine/L-threonine O-N-acetyl-alpha-D-glucosaminase activity (1); peptidyl-lysine 3-dioxygenase activity (1); peptidyl-lysine 4-dioxygenase activity (1); peptidyl-arginine 3-dioxygenase activity (1); catalytic activity, acting on a glycoprotein (20); protein N-acyltransferase activity (27); ADP-ribosylserine-[protein] hydrolase activity (1); ADP-ribosylglutamate-[protein] hydrolase activity (3); protein demethylase activity (11); cholesterol-protein transferase activity (1)
